Set: Microphthalmia syndromic 6
Species: Homo sapiens
Database: Enrichr library Rare Diseases GeneRIF Gene Lists
Set type: genes associated with a disease
Resource: https://www.ncbi.nlm.nih.gov/gene/about-generif

Genes (13):
- BCL6 (BCL6 transcription repressor)
- BCOR (BCL6 corepressor)
- EFHC2 (EF-hand domain containing 2)
- FOXE3 (forkhead box E3)
- FZD5 (frizzled class receptor 5)
- LHX2 (LIM homeobox 2)
- MAOB (monoamine oxidase B)
- MITF (melanocyte inducing transcription factor)
- OTX2 (orthodenticle homeobox 2)
- PAX6 (paired box 6)
- SKI (SKI proto-oncogene)
- SOX2 (SRY-box transcription factor 2)
- STRA6 (signaling receptor and transporter of retinol STRA6)
